Phenotype: posterior lateral line system
Species: Danio rerio
Database: ZFIN single-gene phenotypes, by affected structure or process
Description: The posterior lateral line system develops from cranial ectodermal placodes, situated behind the ear, that give rise to both the neuromasts and the posterior lateral line sensory nerves that innervate the neuromasts. The posterior lateral line system consists of small sensory patches (neuromasts) located superficially on the skin or just under the skin in fluid-filled canals on the head of all fishes and most amphibians. The neuromasts are innervated by several lateral line nerves, which project primarily to the hindbrain. The posterior mechanosensory lateral line system is stimulated by local water displacements and vibrations, and detects propulsion of the fish through the water, as well as facilitating shoaling, prey capture, and predator and obstacle avoidance.
Identifier: ZFA:0001471
Parent terms: is a lateral line system
Child terms with annotated genes: posterior lateral line nerve (32); posterior lateral line (117); posterior lateral line placode (1); posterior lateral line primordium (41); dorsal lateral line (2)
Aspect: zebrafish anatomy

Genes whose perturbation gives this phenotype (2):
- tcf15 (transcription factor 15): (has fewer parts of type posterior lateral line neuromast) tcf15<stl159/stl159>; zf148Tg ZDB-PUB-220714-5; (posterior lateral line neuromast development decreased process quality) tcf15<stl159/stl159>; zf148Tg ZDB-PUB-220714-5
- rbm24a (RNA binding motif protein 24a): (decreased amount) rbm24a<sdu28/sdu28> ZDB-PUB-201011-7

Further genes annotated to more specific terms (149):
abhd12, ackr3b, actr10, adarb1a, adgrg1, adgrg6, ak2, aldh1a2, amotl2a, anos1a, apc, atoh1a, atp1b2b, atp2b1a, canx, casr, cav1, cd59a, cd9b, cdh2, cdh23, cdh4, cdh6, cgnb, cldn3c,
cldn7b, clrn1, cobl, cxcl12a, cxcr4b, dock1, dusp14, dync1h1, egr2b, eif2b3, eif3ha, eif4a1a, emx2, epcam, erbb2, erbb3b, esr1, etf1b, ext2, eya1, eya4, f11r.1, fbln5, fbxo5, fgfr1a,
foxd3, gata4, gle1, gpc4, gpr156, greb1l, gria2a, hdac1, hdac3, hmx2, hmx3a, hoxb8a, il17rd, ildr1b, insm1a, itchb, itgb1b, kars1, kif15, kif1b, kif3b, kif5aa, kifbp, klf17, kremen1,
lama2, lef1, lman2la, loxhd1b, lpar2b, lrp5, mapk8ip3, mcm7, mdga2a, med12, meox1, mib1, mmp25b, ndrg2, ndrg4, neurod1, neurog1, ngfrb, nrg1, ntrk2b, pacsin1b, phf8, prnprs3, prox1a, prpf4,
prps1a, ptpn11a, rac1a, rer1, ret, rgs18, rltgr, rpa1, rps20, rspo3, rtn4a, rtn4r, rtn4rl2a, s1pr2, scrib, sec61a1a, sec63, sema3d, shtn1, slc12a2l, slc12a5b, slc26a2, slc4a2b, smad5, smpx,
snai1b, snrnp25, snrnp48, socs3a, sox10, sptan1, stat3, taf5, tgfb1a, tmc2b, tmem132e, tmie, tnfrsf19, trmu, unm_m583, unm_t30136, unm_t30170, unm_t30443, vangl2, wnk1b, wnt11, wnt5b, yap1, znf32
